microRNA set: plasma membrane organization (GO:0007009)
Species: Mus musculus
Database: miEAA, GO Annotations indirect mature

microRNAs (37):
- mmu-miR-136-5p
- mmu-miR-7073-3p
- mmu-miR-677-5p
- mmu-miR-297a-5p
- mmu-miR-466f-3p
- mmu-miR-144-3p
- mmu-miR-1896
- mmu-miR-216b-5p
- mmu-miR-329-3p
- mmu-miR-335-3p
- mmu-miR-466q
- mmu-miR-362-5p
- mmu-miR-544-5p
- mmu-miR-758-3p
- mmu-miR-1195
- mmu-miR-383-5p
- mmu-miR-181a-5p
- mmu-miR-6365
- mmu-miR-466i-3p
- mmu-miR-466o-3p
- mmu-miR-467f
- mmu-miR-9-5p
- mmu-miR-24-3p
- mmu-miR-1264-3p
- mmu-miR-1199-5p
- mmu-miR-34b-5p
- mmu-miR-425-5p
- mmu-miR-3089-5p
- mmu-miR-223-3p
- mmu-miR-669c-3p
- mmu-miR-362-3p
- mmu-miR-124-3p
- mmu-miR-340-5p
- mmu-miR-15a-5p
- mmu-miR-5135
- mmu-miR-26a-5p
- mmu-miR-466m-3p
